Organism: Rattus norvegicus
Source: Gene Ontology annotations
Aspect: cellular component
Evidence codes: IDA direct assay; IEA electronic annotation; ISO sequence orthology

Genes annotated directly (2):
- Lrrn3 (leucine rich repeat neuronal 3): part of, IDA PMID:12564930
- Ap2b1: part of, IEA; ISO

Genes annotated directly: part of, IEA (13):
Ap1b1, Ap1m1, Ap1m2, Ap2a1, Ap2a2, Ap2m1, Ap3b1, Ap3m1, Ap3m2, Ap4b1, Ap4m1, Fcho1, Ston1

Further genes annotated to more specific terms (14):
Ap2s1, Clba1, Aftph, Ap1g1, Ap1g2, Eps15, Sgip1, Ap1s2, Ap1s1, Tbc1d5, Btbd8, Slc18a3, Ap1s3, Ston2

GO term: clathrin adaptor complex
A membrane coat adaptor complex that links clathrin to a membrane.
Identifier: GO:0030131
Parent terms: is a AP-type membrane coat adaptor complex; part of clathrin coat
Child terms with annotated genes: AP-1 adaptor complex (12); AP-2 adaptor complex (12)
